Organism: Mus musculus
Source: Enrichr library Allen Brain Atlas 10x scRNA 2021
Set type: marker genes of a cell type
Resource: https://portal.brain-map.org/

Up-regulated or higher (33):
- Acsl6 (acyl-CoA synthetase long-chain family member 6)
- Afap1 (actin filament associated protein 1)
- Ankrd34b (ankyrin repeat domain 34B)
- Btbd3 (BTB domain containing 3)
- Cemip (cell migration inducing protein, hyaluronan binding)
- Dnajc27 (DnaJ heat shock protein family (Hsp40) member C27)
- Esrrg (estrogen-related receptor gamma)
- Fkbp3 (FK506 binding protein 3)
- Gm13629 (predicted gene 13629)
- GM28285
- Gpr176 (G protein-coupled receptor 176)
- Gsdme (gasdermin E)
- Itsn1 (intersectin 1 (SH3 domain protein 1A))
- Kazn (kazrin, periplakin interacting protein)
- Lancl1 (LanC (bacterial lantibiotic synthetase component C)-like 1)
- Lbh (limb-bud and heart)
- Ldhb (lactate dehydrogenase B)
- Fez1 (fasciculation and elongation protein zeta 1)
- Man1c1 (mannosidase, alpha, class 1C, member 1)
- Man2a2 (mannosidase 2, alpha 2)
- Mrpl12 (mitochondrial ribosomal protein L12)
- Ndufa11 (NADH:ubiquinone oxidoreductase subunit A11)
- Ndufa12 (NADH:ubiquinone oxidoreductase subunit A12)
- Phlda1 (pleckstrin homology like domain, family A, member 1)
- Ppp1cc (protein phosphatase 1 catalytic subunit gamma)
- Rims4 (regulating synaptic membrane exocytosis 4)
- Rnd2 (Rho family GTPase 2)
- Rnf144b (ring finger protein 144B)
- Sirt3 (sirtuin 3)
- Slc25a5 (solute carrier family 25 (mitochondrial carrier, adenine nucleotide translocator), member 5)
- Ttc39b (tetratricopeptide repeat domain 39B)
- Uqcrb (ubiquinol-cytochrome c reductase binding protein)
- Wbp1l (WW domain binding protein 1 like)

Down-regulated or lower (26):
Nfib, Itm2c, Rbfox3, Grid1, Ncam2, Ctxn1, Ryr2, Smim48, Dync1i1, Marcks, Caln1, Aplp1, Gap43, Arpp21, Snca, Pcsk2, Tmsb10, Dscam, Kcnd3, Dcc, Lingo2, 5730522E02Rik, Sgcz, Sez6l, Cnih2,
Cdk14

Set: Mouse 115 Pvalb
